Organism: Rattus norvegicus
Source: Alliance of Genome Resources disease annotations
Evidence codes: IDA direct assay; IEA electronic annotation; IEP expression pattern

Associated genes (18):
- A2m (alpha-2-macroglobulin): implicated, IDA PMID:11952820
- Abo (ABO, alpha 1-3-N-acetylgalactosaminyltransferase and alpha 1-3-galactosyltransferase): implicated via orthology, IEA based on ABO (Hsa)
- Abo2 (histo-blood group ABO system transferase 2): implicated via orthology, IEA based on ABO (Hsa)
- Abo3 (histo-blood group ABO system transferase 3): implicated via orthology, IEA based on ABO (Hsa)
- Ak1 (adenylate kinase 1): implicated via orthology, IEA based on AK1 (Hsa)
- Alas2 (5'-aminolevulinate synthase 2): marker, IEP PMID:17082564
- Cd59b (CD59b molecule): implicated via orthology, IEA based on CD59 (Hsa)
- Fcgr2a (Fc gamma receptor 2A): implicated via orthology, IEA based on FCGR2A (Hsa)
- Fcgr2al1 (Fc gamma receptor 2A like 1): implicated via orthology, IEA based on FCGR2A (Hsa)
- G6pd (glucose-6-phosphate dehydrogenase): implicated via orthology, IEA based on g6pd (Dre)
- Gclc (glutamate-cysteine ligase, catalytic subunit): implicated via orthology, IEA based on GCLC (Hsa)
- Gpx1 (glutathione peroxidase 1): implicated via orthology, IEA based on GPX1 (Hsa)
- Hmox1 (heme oxygenase 1): implicated via orthology, IEA based on HMOX1 (Hsa)
- Hp (haptoglobin): implicated via orthology, IEA based on HP (Hsa)
- Itpa (inosine triphosphatase): implicated via orthology, IEA based on ITPA (Hsa)
- Pgk1 (phosphoglycerate kinase 1): implicated via orthology, IEA based on PGK1 (Hsa)
- Pgk1l1 (phosphoglycerate kinase 1 like 1): implicated via orthology, IEA based on PGK1 (Hsa)
- Rhag (Rh-associated glycoprotein): implicated via orthology, IEA based on RHAG (Hsa)

Further genes annotated to more specific terms (131):
Ackr1, Adamts13, Add2, Alad, Alb, Ammecr1, Ank1, Apob, Apoe, Atp11c, Atrx, Bcl11a, C1galt1c1, C3, C5, Ccl2, Cd36, Cd40lg, Cd46, Cd46l1, Cdan1, Cdin1, Cfb, Cfh, Cfhr1,
Cfhr2l1, Cfi, Col1a1, Ctla4, Cttn, Cxcr4, Cyb5a, Cyb5r1, Cyb5r2, Cyb5r3, Cyp2c24, Cyp2c55, Cyp2c6, Cyp2c66, Diaph3, Epb41, Epb42, Ephb4, F2, F3, Gata1, Gch1, Gh1, Gp1ba, Gpi,
Gsr, Gss, Gstm1, Gstm2, Gstt1, Hamp, Hba-a1, Hba-a2, Hba-a3, Hbb-b1, Hbb-bt, Hbbl1, Hbe1, Hbe2, Hbg1, Hbs1l, Hfe, Hk1, Hmbs, Ifng, Igfbp3, Il10, Il1a, Il1b, Il1rl1,
Il1rn, Il6, Ins1, Ins2, Kcnn4, Kif23, Klf1, Lbr, Lpin2, Man2a1, Mbl2, Mdfic, Mthfr, Nos3, Nppb, Nt5c3a, Pecam1, Pgf, Piezo1, Piezo2, Piga, Pigt, Pklr, Pla2g7, Plat,
Pon1, Ppp1r15a, Racgap1, Rhd, RT1-B, RT1-Ba, RT1-Bb, Sec23a, Sec23b, Sftpa1, Slc4a1, Slc4a10, Slc4a11, Slc4a2, Slc4a3, Slc4a4, Slc4a5, Slc4a7, Slc4a8, Slc4a9, Spta1, Sptb, Tert, Tgfb1, Thbd,
Tnf, Tpi1, Tpi1l1, Tpi1l2, Tslp, Vegfa

Disease: hemolytic anemia
A normocytic anemia that is characterized by the rate of descruction of red blood cells exceeding the rate than they can be made.
Identifier: DOID:583
Parent terms: is a normocytic anemia
Child terms with annotated genes: Rh deficiency syndrome (1); hemolytic-uremic syndrome (21); hemoglobinuria (8); congenital hemolytic anemia (116); autoimmune hemolytic anemia (2)
